microRNA set: BEND5
Species: Homo sapiens
Database: miEAA, NPInter mature

microRNAs (4):
hsa-miR-138-2-3p hsa-miR-186-3p hsa-miR-551a hsa-miR-551b-5p
